Organism: Homo sapiens
Source: Harmonizome dataset HMDB Metabolites of Enzymes
Set type: metabolite
Association: protein-metabolite associations by manual literature curation
Measurement: association by literature curation

Genes (8):
- ACP6 (acid phosphatase 6, lysophosphatidic)
- AGK (acylglycerol kinase)
- ENPP6 (ectonucleotide pyrophosphatase/phosphodiesterase 6)
- LIPE (lipase E, hormone sensitive type)
- MGLL (monoglyceride lipase)
- MOGAT1 (monoacylglycerol O-acyltransferase 1)
- MOGAT2 (monoacylglycerol O-acyltransferase 2)
- MOGAT3 (monoacylglycerol O-acyltransferase 3)

Gene list: MG(18:3(6Z,9Z,12Z)/0:0/0:0)
Link: http://www.hmdb.ca/metabolites/HMDB11569
